Organism: Caenorhabditis elegans
Source: WormBase phenotype annotations

Genes whose perturbation gives this phenotype (3):
- F59G1.10 (ncRNA): (allele) WB:WBVar00088774
- F59G1.4 (LisH domain-containing protein;VQ domain-containing protein): (allele) WB:WBVar00088774
- lin-4 (ncRNA): (allele) WB:WBVar00088774

Further genes annotated to more specific terms (1):
- lin-11 (Protein lin-11)

Phenotype: hermaphrodite mating efficiency reduced
The number of cross progeny produced by hermaphrodites is reduced compared to control hermaphrodites.
Identifier: WBPhenotype:0002043
Parent terms: is a hermaphrodite mating variant
Child terms with annotated genes: hermaphrodite mating efficiency eliminated (1)
